Organism: Mus musculus
Source: miEAA, GO Annotations indirect mature

microRNAs (8):
mmu-miR-105, mmu-miR-1912-3p, mmu-miR-30e-5p, mmu-miR-335-3p, mmu-miR-466l-3p, mmu-miR-669f-3p, mmu-miR-690, mmu-miR-7b-5p

microRNA set: negative regulation of nitric-oxide synthase biosynthetic process (GO:0051771)
